Organism: Homo sapiens
Source: miEAA, NPInter mature

microRNAs (60):
- hsa-miR-1183
- hsa-miR-1206
- hsa-miR-1231
- hsa-miR-135a-5p
- hsa-miR-135b-3p
- hsa-miR-136-3p
- hsa-miR-141-3p
- hsa-miR-181a-2-3p
- hsa-miR-181a-3p
- hsa-miR-181b-5p
- hsa-miR-181c-3p
- hsa-miR-181d-5p
- hsa-miR-187-3p
- hsa-miR-19a-3p
- hsa-miR-19b-1-5p
- hsa-miR-200a-3p
- hsa-miR-200b-3p
- hsa-miR-200c-3p
- hsa-miR-205-3p
- hsa-miR-217-5p
- hsa-miR-221-3p
- hsa-miR-222-3p
- hsa-miR-2276-3p
- hsa-miR-26a-1-3p
- hsa-miR-26a-2-3p
- hsa-miR-27a-3p
- hsa-miR-27b-3p
- hsa-miR-302b-3p
- hsa-miR-302d-3p
- hsa-miR-3140-3p
- hsa-miR-324-3p
- hsa-miR-329-3p
- hsa-miR-346
- hsa-miR-362-3p
- hsa-miR-377-3p
- hsa-miR-412-3p
- hsa-miR-4262
- hsa-miR-4288
- hsa-miR-429
- hsa-miR-466
- hsa-miR-486-3p
- hsa-miR-493-3p
- hsa-miR-499a-3p
- hsa-miR-509-3-5p
- hsa-miR-509-3p
- hsa-miR-511-5p
- hsa-miR-518a-3p
- hsa-miR-527
- hsa-miR-545-3p
- hsa-miR-548o-3p
- hsa-miR-548p
- hsa-miR-548v
- hsa-miR-587
- hsa-miR-603
- hsa-miR-619-3p
- hsa-miR-626
- hsa-miR-632
- hsa-miR-654-3p
- hsa-miR-655-3p
- hsa-miR-889-3p

microRNA set: SEPT8
